Decreased Insulin Secretion MP:0003059
Mus musculus, Enrichr library MGI Mammalian Phenotype Level 4 2024

Set type: genes associated with a phenotype
Resource: http://www.informatics.jax.org/

Genes (102):
Abcc8, Abhd6, Ace, Adipoq, Afmid, Akap5, Aldh1b1, Alx3, Ank2, Bad, Bglap, Bmal1, Cacna1d, Cacna1e, Cadps2, Cartpt, Cdkal1, Chgb, Chrm3, Cisd2, Clock, Col5a3, Cyb5r4, E2f1, Eif2s1,
Ero1b, Esr2, Fam3b, Fem1b, Ffar1, Fkbp1b, Foxa1, Gal, Gem, Gjd2, Glis3, Gpd2, Gper1, Gpr142, Gpr68, Hint2, Hipk3, Hmga1, Hnf1a, Hnf1b, Hprt1, Il6, Ilrun, INS, Irs1,
Itpr1, Kcnh6, Kl, Mafa, Kmt2b, Lep, Lepr, Lpin1, Lrp5, Gck, Mapk8, Mpc2, Myrip, Nampt, Nkx2-2, Nkx6-1, Nnat, Nnt, Pask, Pbx1, Pcsk2, Pdx1, Pfkm, Phpt1, Pik3r1,
Prkaa2, Prkcd, Prlr, Rab37, Rapgef3, Rarres2, Rims2, Rnf213, Rps6, Rps6kb1, Samd4, Sertad1, Sgms1, Sgpp2, Slc30a8, Slc9b2, Snap25, Sox4, Sphkap, Stxbp3, Sytl1, Tcirg1, Tgfbi, Trh, Ucn3,
Unc13a, Uox
